Set: mxi1
Organism: Homo sapiens
Source: Harmonizome dataset GeneRIF Biological Term Annotations
Set type: biological term
Association: gene-biological term associations from literature-supported statements describing functions of genes
Measurement: association by literature curation
MAX interactor 1, dimerization protein. Expression of the c-myc gene, which produces an oncogenic transcription factor, is tightly regulated in normal cells but is frequently deregulated in human cancers. The protein encoded by this gene is a transcriptional repressor thought to negatively regulate MYC function, and is therefore a potential tumor suppressor. This protein inhibits the transcriptional activity of MYC by competing for MAX, another basic helix-loop-helix protein that binds to MYC and is required for its function. Defects in this gene are frequently found in patients with prostate tumors. Three alternatively spliced transcripts encoding different isoforms have been described. Additional alternatively spliced transcripts may exist but the products of these transcripts have not been verified experimentally. [provided by RefSeq, Jul 2008] (NCBI Entrez Gene Database, 4601)

Genes (11):
FOXO3, HIF1A, MIR155, MIR24-1, MIR27A, MNT, MXD1, MXI1, MYC, PTEN, VHL
